Organism: Homo sapiens
Source: Enrichr library MAGMA Drugs and Diseases
Set type: genes mapped to variants associated with a trait
Resource: https://github.com/nybell/drugsets/tree/main/DATA/GENESETS

Genes (9):
CYP51A1, ALB, TARDBP, CYP3A4, CYP2D6, CYP2C19, HSP90AA1, CYP2C9, CYP1A2

Set: Esophageal Candidiasis
